Gene list: Abnormal Retina Vasculature Morphology (MP:0002792)
Species: Mus musculus
Database: Enrichr library KOMP2 Mouse Phenotypes 2022
Set type: genes associated with a phenotype
Resource: https://www.mousephenotype.org/

Genes (134):
Aoc1, Sptan1, Ube4a, Hipk4, Stoml1, Ostf1, Ankle2, Lactb, Cyp7a1, Aldh1l1, Btf3, Nifk, Paox, Prpf39, Sfrp2, Rnf43, Copb2, Fam135a, Scg5, Fbp2, Sema3e, Btbd7, Rasa1, Pcsk1, Dusp8,
Dnd1, Vps13b, Cep43, Abitram, Il6st, Ptp4a1, Ppfibp2, Ccbe1, Gpaa1, Slc44a3, Cyria, Hnf4a, Ftsj1, Fmc1, Dhx40, Fam162a, Rcc1, Phlpp1, Dnmbp, Agbl1, Kdm8, Fgf9, Mpdz, Cmpk1, Csk,
Ift81, Tex2, Bcorl1, Cib3, Mettl5, Slc25a24, Mrap, Ehmt1, Uqcrb, Cdk5rap3, Mapt, Apmap, Gtpbp2, Arf3, Rnf168, Cstf3, Plekha5, Atp6v1h, Tgds, Katnal1, Tdp1, Atxn7l3, Etfb, Olfml2b, Ik,
Ppfia2, Prkab1, Klk5, Pdhx, Capza1, Zdhhc5, Fah, Galk2, Dot1l, Fads6, Rcn1, Trmt1, Csnk1g2, Fgd5, Zbtb24, Pigq, Large2, Glyr1, Dennd5b, Jmjd6, Obp2a, Ror2, Rabgap1, Gbx1, Tph2,
Nub1, Tmem11, Fndc3a, Mfsd8, Hmbox1, Cdkn1b, Plac8, Spryd3, Col18a1, Lpcat1, Pkig, Hook2, Gfpt2, Dbnl, Drg1, Nbas, Ncald, Wsb2, Alas1, Cth, Kansl1l, Mfsd1, Elk3, Eif4g1, Hpdl,
Adsl, Ankrd11, Vwa8, Gdi2, Slfn14, Pex6, Cant1, Tonsl, Elapor1
